MP_ABNORMAL_VERTEBRAL_PEDICLE_MORPHOLOGY
Mus musculus, MSigDB 2026.2.Mm, Mammalian Phenotype Ontology

any structural anomaly of the two short, thick processes, which project backward, one on either side, from the upper part of the body to the laminae

Exact source: MP:0004604

Members (12):
Acp2, Mesp2, Grhl3, Cep57, Uncx, Cir1, Scube3, Pax1, Ripply2, Rpl38, Evc, Psen1
